Disease: Decayed, Missing, and Filled Teeth
Species: Homo sapiens
Database: DisGeNET, all sources
UMLS: C0086103
Class: Acquired Abnormality

Score below 0.1, mostly text-mined (6):
- CA6 (carbonic anhydrase 6)
- IL6 (interleukin 6)
- INSRR (insulin receptor related receptor)
- MUC7 (mucin 7, secreted)
- VEGFA (vascular endothelial growth factor A)
- OPRPN (opiorphin prepropeptide)
